# regulation of neurotransmitter receptor localization to postsynaptic specialization membrane

Organism: Gallus gallus
Source: Gene Ontology annotations
Aspect: biological process
Evidence codes: IBA biological aspect of ancestor; IEA electronic annotation

Any process that modulates the frequency, rate or extent of neurotransmitter receptor localization to postsynaptic specialization membrane.

Genes annotated directly (3):
- GPC4 (glypican 4): involved in, IBA
- NETO1 (neuropilin and tolloid like 1): involved in, IBA
- NETO2 (neuropilin and tolloid like 2): involved in, IBA

Genes annotated directly: involved in, IEA (5):
- ADAM10 (ADAM metallopeptidase domain 10)
- HRAS (HRas proto-oncogene, GTPase)
- NBEA (neurobeachin)
- OGT (O-linked N-acetylglucosamine (GlcNAc) transferase)
- TRAF6 (TNF receptor associated factor 6)

Identifier: GO:0098696
Parent terms: is a regulation of biological quality; is a regulation of protein localization to synapse; is a regulation of receptor localization to synapse; is a regulation of protein localization to cell periphery; is a regulation of protein localization to membrane
Regulates: regulates neurotransmitter receptor localization to postsynaptic specialization membrane
